Disease: Wolf-Hirschhorn Syndrome
Organism: Homo sapiens
Source: Comparative Toxicogenomics Database
Identifier: MESH:D054877

Marker or mechanism genes (7):
- CPLX1 (complexin 1): OMIM 194190
- FGFRL1 (fibroblast growth factor receptor like 1): OMIM 194190
- CTBP1 (C-terminal binding protein 1): OMIM 194190
- WHCR (Wolf-Hirschhorn syndrome): OMIM 194190
- LETM1 (leucine zipper and EF-hand containing transmembrane protein 1): PMID 14706454
- MSX1 (msh homeobox 1): PMID 14630905
- NSD2 (nuclear receptor binding SET domain protein 2): PMID 24874954
